# pre-snoRNP complex

Organism: Caenorhabditis elegans
Source: Gene Ontology annotations
Aspect: cellular component
Evidence codes: IBA biological aspect of ancestor

A ribonucleoprotein complex that contains a precursor small nucleolar RNA (pre-snoRNA) and associated proteins, and forms during small nucleolar ribonucleoprotein complex (snoRNP) assembly. Pre-snoRNP complexes may contain proteins not found in the corresponding mature snoRNP complexes.

Genes annotated directly (1):
- zhit-3 (Box C/D snoRNA protein 1): part of, IBA

Identifier: GO:0070761
Synonyms: pre-small nucleolar ribonucleoprotein complex
Parent terms: is a ribonucleoprotein complex
